Gene list: PMC7614775-EMS178742-supplement-Proteomics Table 1.pdf-112-GMEB2 GMEB2
Species: Homo sapiens
Database: Enrichr library Rummagene transcription factors
Study: PMC7614775
Set type: gene sets mined from supplementary tables of open-access papers
Resource: https://rummagene.com/

Genes (55):
- TSLIG3C (tRNA splicing ligase complex subunit 3C)
- ME2 (malic enzyme 2)
- PREX1 (phosphatidylinositol-3,4,5-trisphosphate dependent Rac exchange factor 1)
- PUS7 (pseudouridine synthase 7)
- NUDT4 (nudix hydrolase 4)
- PTPRC (protein tyrosine phosphatase receptor type C)
- MDH1 (malate dehydrogenase 1)
- TMOD3 (tropomodulin 3)
- TRANK1 (tetratricopeptide repeat and ankyrin repeat containing 1)
- NUP62 (nucleoporin 62)
- HECTD1 (HECT domain E3 ubiquitin protein ligase 1)
- PAPSS2 (3'-phosphoadenosine 5'-phosphosulfate synthase 2)
- HNRNPD (heterogeneous nuclear ribonucleoprotein D)
- CORO1A (coronin 1A)
- DFFA (DNA fragmentation factor subunit alpha)
- ARPC1B (actin related protein 2/3 complex subunit 1B)
- NUMA1 (nuclear mitotic apparatus protein 1)
- POLR3D (RNA polymerase III subunit D)
- KMT5B (lysine methyltransferase 5B)
- SIPA1 (signal-induced proliferation-associated 1)
- MTMR14 (myotubularin related protein 14)
- MED12 (mediator complex subunit 12)
- RB1CC1 (RB1 inducible coiled-coil 1)
- MED20 (mediator complex subunit 20)
- IL17RA (interleukin 17 receptor A)
- SLFN13 (schlafen family member 13)
- TARBP1 (tRNA guanosine 2 -O-methyltransferase TARBP1)
- PSMA4 (proteasome 20S subunit alpha 4)
- HCCS (holocytochrome c synthase)
- PTPN6 (protein tyrosine phosphatase non-receptor type 6)
- OBI1 (ORC ubiquitin ligase 1)
- EFR3A (EFR3 homolog A)
- VPS16 (VPS16 core subunit of CORVET and HOPS complexes)
- PARG (poly(ADP-ribose) glycohydrolase)
- MSTO1 (misato mitochondrial distribution and morphology regulator 1)
- SETD1A (SET domain containing 1A, histone lysine methyltransferase)
- SH3BP1 (SH3 domain binding protein 1)
- NUDT3 (nudix hydrolase 3)
- KMT2C (lysine methyltransferase 2C)
- AK2 (adenylate kinase 2)
- FNBP1 (formin binding protein 1)
- WDR48 (WD repeat domain 48)
- ELP1 (elongator acetyltransferase complex subunit 1)
- RNGTT (RNA guanylyltransferase and 5'-phosphatase)
- POGZ (pogo transposable element derived with ZNF domain)
- PIK3CG (phosphatidylinositol-4,5-bisphosphate 3-kinase catalytic subunit gamma)
- HNRNPLL (heterogeneous nuclear ribonucleoprotein L like)
- PACS1 (phosphofurin acidic cluster sorting protein 1)
- DICER1 (dicer 1, ribonuclease III)
- ZNF672 (zinc finger protein 672)
- HSD17B10 (hydroxysteroid 17-beta dehydrogenase 10)
- SLFN11 (schlafen family member 11)
- JAK3 (Janus kinase 3)
- PI4KA (phosphatidylinositol 4-kinase alpha)
- GOLGA7 (golgin A7)
